# CYSTIC FIBROSIS, MODIFIER OF, 1

Organism: Homo sapiens
Source: Comparative Toxicogenomics Database

Marker or mechanism genes (4):
- SLC6A14 (solute carrier family 6 member 14): PMID 22466613
- SLC9A3 (solute carrier family 9 member A3): PMID 22466613
- SLC26A9 (solute carrier family 26 member 9): PMID 22466613
- CFM1 (cystic fibrosis modifier 1): OMIM 603855

Identifier: OMIM:603855
